# Mungan Syndrome

Organism: Rattus norvegicus
Source: Rat Genome Database disease ontology annotations
Evidence codes: ISO sequence orthology

Genes annotated directly (1):
- Rad21 (RAD21 cohesin complex component): ISO from CTD; ISO from OMIM; ISO from ClinVar PMID:25575569

Identifier: DOID:9003170
Synonyms: chronic idiopathic intestinal pseudoobstruction, with Barrett esophagus and cardiac abnormalities; familial visceral neuromyopathy, with pseudoobstruction, megaduodenum, Barrett esophagus, and cardiac abnormalities; MGS
Parent terms: is a intestinal pseudo-obstruction; is a syndrome; is a Barrett's esophagus
